taurine metabolic process (GO:0019530)
Homo sapiens, miEAA, GO Annotations indirect mature

microRNAs (67):
hsa-miR-106b-3p, hsa-miR-1180-5p, hsa-miR-1197, hsa-miR-1226-5p, hsa-miR-1229-3p, hsa-miR-124-3p, hsa-miR-130b-5p, hsa-miR-134-5p, hsa-miR-141-3p, hsa-miR-142-5p, hsa-miR-150-5p, hsa-miR-182-3p, hsa-miR-186-5p, hsa-miR-1914-3p, hsa-miR-19a-3p, hsa-miR-19b-3p, hsa-miR-221-3p, hsa-miR-222-3p, hsa-miR-223-3p, hsa-miR-23b-3p, hsa-miR-28-3p, hsa-miR-28-5p, hsa-miR-296-3p, hsa-miR-3120-5p, hsa-miR-3133,
hsa-miR-3184-5p, hsa-miR-32-3p, hsa-miR-324-3p, hsa-miR-335-3p, hsa-miR-335-5p, hsa-miR-340-5p, hsa-miR-423-5p, hsa-miR-4311, hsa-miR-4457, hsa-miR-4639-3p, hsa-miR-4731-3p, hsa-miR-4753-3p, hsa-miR-4762-5p, hsa-miR-4763-5p, hsa-miR-4768-5p, hsa-miR-4789-3p, hsa-miR-4801, hsa-miR-492, hsa-miR-518a-5p, hsa-miR-5194, hsa-miR-526b-5p, hsa-miR-527, hsa-miR-5589-3p, hsa-miR-5590-3p, hsa-miR-593-3p,
hsa-miR-603, hsa-miR-6734-5p, hsa-miR-6738-5p, hsa-miR-6809-3p, hsa-miR-6817-3p, hsa-miR-6818-3p, hsa-miR-6833-3p, hsa-miR-6834-5p, hsa-miR-6873-3p, hsa-miR-6888-3p, hsa-miR-6894-3p, hsa-miR-6895-3p, hsa-miR-7110-3p, hsa-miR-7114-3p, hsa-miR-8080, hsa-miR-8485, hsa-miR-93-3p
